# negative regulation of glycogen biosynthetic process

Organism: Canis lupus familiaris
Source: Gene Ontology annotations
Aspect: biological process
Evidence codes: IBA biological aspect of ancestor; IEA electronic annotation

Any process that stops, prevents, or reduces the frequency, rate or extent of the chemical reactions and pathways resulting in the formation of glycogen.

Genes annotated directly (3):
- INPP5K (inositol polyphosphate-5-phosphatase K): involved in, IBA; IEA
- PASK (PAS domain containing serine/threonine kinase): involved in, IBA; IEA
- GSK3B (glycogen synthase kinase 3 beta): involved in, IEA

Identifier: GO:0045719
Synonyms: down regulation of glycogen biosynthetic process; down-regulation of glycogen biosynthetic process; downregulation of glycogen biosynthetic process; negative regulation of glycogen anabolism; negative regulation of glycogen biosynthesis; negative regulation of glycogen formation
Parent terms: is a regulation of glycogen biosynthetic process; is a negative regulation of macromolecule biosynthetic process; is a negative regulation of glycogen metabolic process
Regulates: negatively regulates glycogen biosynthetic process
